# nutrient utilization: absent (5'-S-methyl-5'-thioadenosine)

Organism: Saccharomyces cerevisiae S288C
Source: Saccharomyces Genome Database phenotype annotations

Genes whose perturbation gives this phenotype (1):
- MRI1 (S-methyl-5-thioribose-1-phosphate isomerase MRI1): null, classical genetics, unable to utilize methylthioadenosine as substitute for methionine in auxotrophic background PMID:15215245

Parent terms: is a nutrient utilization: absent
